# cerebellum formation

Organism: Canis lupus familiaris
Source: Gene Ontology annotations
Aspect: biological process
Evidence codes: IEA electronic annotation

The process that gives rise to the cerebellum. This process pertains to the initial formation of a structure from unspecified parts. The cerebellum is the portion of the brain in the back of the head between the cerebrum and the pons. The cerebellum controls balance for walking and standing, modulates the force and range of movement and is involved in the learning of motor skills.

Genes annotated directly (1):
- WNT1 (Wnt family member 1): involved in, IEA

Identifier: GO:0021588
Parent terms: is a anatomical structure formation involved in morphogenesis; part of hindbrain formation; part of cerebellum morphogenesis
